Organism: Homo sapiens
Source: miEAA, NPInter mature

microRNAs (1):
- hsa-miR-193b-3p

microRNA set: NEIL2
